Organism: Homo sapiens
Source: Harmonizome dataset GAD Gene-Disease Associations
Set type: disease
Association: gene-disease associations curated from genetic association studies
Measurement: genetic association by data aggregation from genome-wide association and other genetic association studies

Genes (11):
- ESR1 (estrogen receptor 1)
- TYMS (thymidylate synthetase)
- ACP5 (acid phosphatase 5, tartrate resistant)
- MTHFR (methylenetetrahydrofolate reductase)
- SERPINE1 (serpin family E member 1)
- LRP5 (LDL receptor related protein 5)
- VDR (vitamin D receptor)
- BGLAP (bone gamma-carboxyglutamate protein)
- ABCB1 (ATP binding cassette subfamily B member 1)
- PTH1R (parathyroid hormone 1 receptor)
- PTH (parathyroid hormone)

Set: osteonecrosis; precursor cell lymphoblastic leukemia-lymphoma
disease cluster belonging to disease group cancer (Genetic Association Database)
